Disease: severe acute respiratory syndrome
Species: Rattus norvegicus
Database: Alliance of Genome Resources disease annotations
Description: A Coronavirus infectious disease that results in infection located in respiratory tract, has material basis in Severe acute respiratory syndrome coronavirus (SARS-CoV or SARS-CoV-1), a subtype of Betacoronavirus pandemicum, which is transmitted by droplet spread of respiratory secretions, transmitted by ingestion of contaminated food, or transmitted by fomites. The infection has symptom fever, has symptom headache, has symptom body aches, has symptom dry cough, and has symptom hypoxia.
Identifier: DOID:2945
Synonyms: SARS; SARS (Severe Acute Respiratory Syndrome); SARS-CoV infection
Parent terms: is a Coronavirus infectious disease; is a syndrome; is a Respiratory Tract Infections
Evidence codes: IEA electronic annotation; IEP expression pattern

Associated genes (89):
- Stat4 (signal transducer and activator of transcription 4): implicated via orthology, IEA based on Stat1 (Mmu)
- Il18 (interleukin 18): marker via orthology, IEA based on IL18 (Hsa)
- Prl7a4 (prolactin family 7, subfamily A, member 4): marker via orthology, IEA based on PRL (Hsa)
- Slpi (secretory leukocyte peptidase inhibitor): marker via orthology, IEA based on SLPI (Hsa)
- Prl2c1 (prolactin family 2, subfamily C, member 1): marker via orthology, IEA based on PRL (Hsa)
- Il10 (interleukin 10): marker via orthology, IEA based on IL10 (Hsa) | marker, IEP PMID:16409721
- Cd209e (CD209e molecule): implicated via orthology, IEA based on CLEC4M (Hsa)
- Casp9 (caspase 9): marker via orthology, IEA based on CASP9 (Hsa)
- Fgf7 (fibroblast growth factor 7): marker via orthology, IEA based on FGF7 (Hsa)
- Il6 (interleukin 6): marker via orthology, IEA based on IL6 (Hsa) | marker, IEP PMID:16409721
- Tshb (thyroid stimulating hormone subunit beta): marker via orthology, IEA based on TSHB (Hsa)
- Prl2a1 (prolactin family 2, subfamily A, member 1): marker via orthology, IEA based on PRL (Hsa)
- Ceacam6 (CEA cell adhesion molecule 6): marker via orthology, IEA based on CEACAM8 (Hsa)
- Cxcl6 (C-X-C motif chemokine ligand 6): marker, IEP PMID:19741068
- Ccl12 (C-C motif chemokine ligand 12): marker via orthology, IEA based on CCL2 (Hsa)
- Stat1 (signal transducer and activator of transcription 1): implicated via orthology, IEA based on Stat1 (Mmu)
- Prl3b1 (prolactin family 3, subfamily B, member 1): marker via orthology, IEA based on PRL (Hsa)
- Serpina3c (serine (or cysteine) proteinase inhibitor, clade A, member 3C): marker via orthology, IEA based on SERPINA3 (Hsa)
- RT1-A1 (RT1 class Ia, locus A1): implicated via orthology, IEA based on HLA-B (Hsa)
- S100a8 (S100 calcium binding protein A8): marker via orthology, IEA based on S100A8 (Hsa)
- RT1-CE14 (RT1 class I, locus CE14): implicated via orthology, IEA based on HLA-B (Hsa)
- Bpi (bactericidal/permeability-increasing protein): marker via orthology, IEA based on BPI (Hsa)
- Igf1 (insulin-like growth factor 1): marker via orthology, IEA based on IGF1 (Hsa)
- Irf3 (interferon regulatory factor 3): marker via orthology, IEA based on IRF3 (Hsa)
- Prl2b1 (prolactin family 2, subfamily B, member 1): marker via orthology, IEA based on PRL (Hsa)
- Serpina3l (serine (or cysteine) peptidase inhibitor, clade A, member 3L): marker via orthology, IEA based on SERPINA3 (Hsa)
- Cd3e (CD3 epsilon subunit of T-cell receptor complex): marker via orthology, IEA based on CD3E (Hsa)
- Pecam1 (platelet and endothelial cell adhesion molecule 1): marker via orthology, IEA based on PECAM1 (Hsa)
- Serpina3a (serine (or cysteine) peptidase inhibitor, clade A, member 3A): marker via orthology, IEA based on SERPINA3 (Hsa)
- Abo3 (histo-blood group ABO system transferase 3): implicated via orthology, IEA based on ABO (Hsa)
- Msr1 (macrophage scavenger receptor 1): marker via orthology, IEA based on MSR1 (Hsa)
- Clcf1 (cardiotrophin-like cytokine factor 1): marker via orthology, IEA based on CLCF1 (Hsa)
- Ccl5 (C-C motif chemokine ligand 5): implicated via orthology, IEA based on CCL5 (Hsa) | marker via orthology, IEA based on CCL5 (Hsa)
- Cd14 (CD14 molecule): marker via orthology, IEA based on CD14 (Hsa)
- Prl7a1l-ps1 (prolactin family 7, subfamily a, member 1 like, pseudogene): marker via orthology, IEA based on PRL (Hsa)
- Ifng (interferon gamma): marker via orthology, IEA based on IFNG (Hsa) | implicated via orthology, IEA based on IFNG (Hsa)
- Ccl2 (C-C motif chemokine ligand 2): marker via orthology, IEA based on CCL2 (Hsa)
- Abo2 (histo-blood group ABO system transferase 2): implicated via orthology, IEA based on ABO (Hsa)
- RT1-CE2 (RT1 class I, locus CE2): implicated via orthology, IEA based on HLA-B (Hsa)
- Lhb (luteinizing hormone subunit beta): marker via orthology, IEA based on LHB (Hsa)
- Nfil3 (nuclear factor, interleukin 3 regulated): marker via orthology, IEA based on NFIL3 (Hsa)
- Cd209al3 (CD209a molecule like 3): implicated via orthology, IEA based on CLEC4M (Hsa)
- Clec4m (C-type lectin domain family 4 member M): implicated via orthology, IEA based on CLEC4M (Hsa)
- Tgfb1 (transforming growth factor, beta 1): marker, IEP PMID:16409721 | marker via orthology, IEA based on TGFB1 (Hsa)
- C1qb (complement C1q B chain): marker via orthology, IEA based on C1QB (Hsa)
- Pomc (proopiomelanocortin): marker via orthology, IEA based on POMC (Hsa)
- Thbd (thrombomodulin): marker via orthology, IEA based on THBD (Hsa)
- RT1-CE11 (RT1 class I, locus CE11): implicated via orthology, IEA based on HLA-B (Hsa)
- Tlr2 (toll-like receptor 2): marker via orthology, IEA based on TLR2 (Hsa)
- C5ar1 (complement C5a receptor 1): marker via orthology, IEA based on C5AR1 (Hsa)
- Prl8a5 (prolactin family 8, subfamily A, member 5): marker via orthology, IEA based on PRL (Hsa)
- Abo (ABO, alpha 1-3-N-acetylgalactosaminyltransferase and alpha 1-3-galactosyltransferase): implicated via orthology, IEA based on ABO (Hsa)
- Hp (haptoglobin): marker via orthology, IEA based on HP (Hsa)
- RT1-Da (RT1 class II, locus Da): marker via orthology, IEA based on HLA-DRA (Hsa)
- Serpina3n (serpin family A member 3N): marker via orthology, IEA based on SERPINA3 (Hsa)
- Cd4 (Cd4 molecule): marker via orthology, IEA based on CD4 (Hsa)
- RT1-CE16 (RT1 class I, locus CE16): implicated via orthology, IEA based on HLA-B (Hsa)
- Serpina3m (serpin family A member 3M): marker via orthology, IEA based on SERPINA3 (Hsa)
- Cxcl1 (C-X-C motif chemokine ligand 1): marker, IEP PMID:19741068
- Anpep (alanyl aminopeptidase, membrane): marker via orthology, IEA based on ANPEP (Hsa)
- Cxcl10 (C-X-C motif chemokine ligand 10): marker via orthology, IEA based on CXCL10 (Hsa)
- RT1-CE1 (RT1 class I, locus1): implicated via orthology, IEA based on HLA-B (Hsa)
- Tnf (tumor necrosis factor): marker via orthology, IEA based on TNF (Hsa)
- Plat (plasminogen activator, tissue type): marker via orthology, IEA based on PLAT (Hsa)
- Itga2b (integrin subunit alpha 2b): marker via orthology, IEA based on ITGA2B (Hsa)
- Il12rb1 (interleukin 12 receptor subunit beta 1): implicated via orthology, IEA based on IL12RB1 (Hsa)
- Il1r1 (interleukin 1 receptor type 1): marker via orthology, IEA based on IL1R1 (Hsa)
- Cxcl9 (C-X-C motif chemokine ligand 9): marker via orthology, IEA based on CXCL9 (Hsa)
- RT1-S3 (RT1 class Ib, locus S3): implicated via orthology, IEA based on HLA-B (Hsa)
- RT1-M2 (RT1 class Ib, locus M2): implicated via orthology, IEA based on HLA-B (Hsa)
- RT1-M10-ps4 (RT1 class I, locus M10, pseudogene 4): implicated via orthology, IEA based on HLA-B (Hsa)
- Casp3 (caspase 3): marker via orthology, IEA based on CASP3 (Hsa)
- Prl8a7 (prolactin family 8, subfamily A, member 7): marker via orthology, IEA based on PRL (Hsa)
- Fshb (follicle stimulating hormone subunit beta): marker via orthology, IEA based on FSHB (Hsa)
- RT1-Db1 (RT1 class II, locus Db1): implicated via orthology, IEA based on HLA-DRB1 (Hsa)
- Gh1 (growth hormone 1): marker via orthology, IEA based on GH1 (Hsa)
- Slpi-ps2 (secretory leukocyte peptidase inhibitor, pseudogene 2): marker via orthology, IEA based on SLPI (Hsa)
- Prl3d4 (prolactin family 3, subfamily D, member 4): marker via orthology, IEA based on PRL (Hsa)
- Cd9 (CD9 molecule): marker via orthology, IEA based on CD9 (Hsa)
- Serpina3j (serine (or cysteine) peptidase inhibitor, clade A (alpha-1 antiproteinase, antitrypsin), member 3J): marker via orthology, IEA based on SERPINA3 (Hsa)
- Prl7c1 (prolactin family 7, subfamily c, member 1): marker via orthology, IEA based on PRL (Hsa)
- H2-m10.6l (histocompatibility 2, M region locus 10.6 like): implicated via orthology, IEA based on HLA-B (Hsa)
- Prl7a3 (prolactin family 7, subfamily A, member 3): marker via orthology, IEA based on PRL (Hsa)
- Prl (prolactin): marker via orthology, IEA based on PRL (Hsa)
- RT1-A2 (RT1 class Ia, locus A2): implicated via orthology, IEA based on HLA-B (Hsa)
- Cd68 (Cd68 molecule): marker via orthology, IEA based on CD68 (Hsa)
- RT1-Db2 (RT1 class II, locus Db2): implicated via orthology, IEA based on HLA-DRB1 (Hsa)
- Ace2 (angiotensin converting enzyme 2): implicated via orthology, IEA based on ACE2 (Hsa)
- Rab31 (RAB31, member RAS oncogene family): marker via orthology, IEA based on RAB31 (Hsa)
